Organism: Homo sapiens
Source: Enrichr library ARCHS4 IDG Coexp
Set type: genes whose expression correlates most with the named gene across public RNA-seq samples
Resource: http://amp.pharm.mssm.edu/archs4

Genes (299):
ABC7-42404400C24.1, ABCA9, ABCC9, AC005281.1, AC006116.20, AC006355.3, AC016712.1, AC110926.4, AC129778.2, AC156455.2, ACKR2, ACOT11, ACOXL, ADAM7, ADAMTS4, ADAMTSL3, ADGRD2, AL049794.1, AL354828.2, AL513412.1, AP003068.18, AP005901.1, AP006285.1, AP006285.2, AP1S3,
AP4S1, ASB3, ASPA, ASXL3, ATP1A4, BNIP3P28, C1orf167, C2CD4A, C2orf81, C2orf92, C4orf36, C5AR2, CA5A, CATIP, CATSPER2, CCDC122, CCDC158, CCNB3P1, CDHR4, CDKL5, CEACAM22P, CFAP69, CFAP74, CFAP97D1, CHD9,
CHGB, CLN5, CLPSL2, CMB9-22P13.1, CNKSR3, CNTN4, CPAMD8, CRPPA, CRYBB2P1, CTC-281F24.3, CTC-563A5.4, CTD-2521M24.4, CYB5R5, CYP1A2, CYP3A43, CYSLTR1, CYSTM1, DCDC1, DDX25, DDX50P1, DEFB118, DEFB119, DISP2, DLEU1, DRC8,
DZIP3, EFCAB12, ELSPBP1, EPPIN, F2RL3, FAM153CP, FAM221A, FAM228B, FAM47E, FBXO48, FLJ42102, FOXL2NB, GALR1, GCG, GEMIN6, GINS4, GLB1L3, GPR119, GRM6, GSG1, GSTO2, GTF2IP7, GTF2IRD2, GYG2P1, HCAR1,
HEPACAM2, HERC2P5, HERC2P8, HMGB1P39, HOGA1, HSD17B2, HTN1, HYKK, IHO1, INO80C, INSYN1, ISL1, IZUMO2, KB-1980E6.2, KCNE4, KCNG4, KCNH6, KCNV1, KCTD19, KIR3DX1, LA16C-431H6.6, LCLAT1, LCN10, LCN6, LCN8,
LDHAL6CP, LETM2, LGSN, LHFPL5, LINC02210, LRCOL1, LRMDA, LRRC57, LRRC74B, LRTOMT, LYPD5, MAS1, MCF2L2, MDS2, METTL2B, MKRN9P, MOGAT3, MORN3, MPV17L, MRLN, MRPS17P1, MTCO1P25, MTCYBP18, MTND4P12, MTND4P30,
MTND6P3, MUC15, MYCBPAP, NANOG, NDUFA9P1, NPAP1, NPFFR1, NUGGC, OCLN, OLA1P3, OPRM1, OR7D2, OR7E94P, ORC4, OTUD6A, OVCH2, P2RX5-TAX1BP3, PAAF1, PAGE4, PATE1, PATE4, PBOV1, PCDH15, PCDH17, PCDHA10,
PCDHA4, PCDHA9, PCDHGA8, PCSK2, PDCD6IPP2, PDE4C, PEMT, PGBD4, PIGP, PKD1L2, PLIN5, POU5F2, PRORSD1P, PRR19, PRR23D1, PRXL2C, RAD51D, RFX6, RGPD5, RILPL1, RNASE13, RP1-217P22.2, RP11-111M22.2, RP11-153I24.5, RP11-15G8.1,
RP11-216L13.16, RP11-286N22.8, RP11-307A17.2, RP11-339B9.1, RP11-386I23.1, RP11-435F17.3, RP11-484L7.2, RP11-566K19.12, RP11-570L14.1, RP11-586D19.1, RP11-74M13.4, RP5-1000K24.2, RPS6KA5, RPS6P20, SCAPER, SCG2, SCG5, SEC22B, SEPTIN14, SFXN2, SGCZ, SH2D6, SLC14A2, SLC22A11, SLC30A2,
SLC30A8, SLC35E3, SLC36A2, SLC52A1, SLC5A5, SLC9A4, SLIRP-OT1, SNX18P1Y, SOX14, SPACA6, SPAG11A, SPAG11B, SPATA6L, SSTR2, STRN3, SYNE4, TEDDM1, TLCD2, TLL2, TM4SF4, TMC7, TMED4, TMEM116, TMEM192, TMEM213,
TMEM236, TMEM78, TOR1AIP2, TPTE2P2, TRAPPC2, TRIM73, TRPM5, TSLIG3C, TTR, UQCRHL, USHBP1, VENTX, VENTXP4, WDPCP, WDR97, WHAMMP3, WTIP, XKR9, XPNPEP3, YWHAQP5, ZBTB25, ZBTB8A, ZBTB8B, ZDHHC15, ZKSCAN3,
ZNF169, ZNF283, ZNF37A, ZNF506, ZNF527, ZNF556, ZNF660, ZNF665, ZNF674, ZNF675, ZNF713, ZNF716, ZNF726, ZNF785, ZNF793, ZNF8, ZNF814, ZNF829, ZNF835, ZNF850, ZNF891, ZNF90P3, ZNF969P, ZNF99

Set: ADGRG2 IDG GPCR ARCHS4 coexpression
